protein N-terminal-methionine acetyltransferase activity
Bos taurus, Gene Ontology annotations

Catalysis of the reaction: acetyl-CoA + N-terminal L-methionyl-[protein] = CoA + H+ + N-terminal N(alpha)-acetyl-L-methionyl-[protein].

Identifier: GO:0120518
Synonyms: peptide-methionine-alpha-N-acetyltransferase activity
Parent terms: is a protein-N-terminal amino-acid acetyltransferase activity
Aspect: molecular function
Evidence codes: IEA electronic annotation

Genes annotated directly: enables, IEA (4):
- NAA20 (N-alpha-acetyltransferase 20, NatB catalytic subunit)
- NAA30 (N-alpha-acetyltransferase 30, NatC catalytic subunit)
- NAA60 (N-alpha-acetyltransferase 60, NatF catalytic subunit)
- NAA50 (N-alpha-acetyltransferase 50, NatE catalytic subunit)
